Organism: Homo sapiens
Source: miEAA, NPInter mature

microRNAs (95):
hsa-miR-103a-2-5p, hsa-miR-106a-3p, hsa-miR-106b-3p, hsa-miR-1271-3p, hsa-miR-129-5p, hsa-miR-130a-3p, hsa-miR-130b-3p, hsa-miR-142-3p, hsa-miR-155-3p, hsa-miR-15b-5p, hsa-miR-16-1-3p, hsa-miR-181b-3p, hsa-miR-182-3p, hsa-miR-188-3p, hsa-miR-190a-5p, hsa-miR-190b-5p, hsa-miR-195-3p, hsa-miR-19b-1-5p, hsa-miR-200b-5p, hsa-miR-200c-3p, hsa-miR-204-3p, hsa-miR-205-5p, hsa-miR-20b-3p, hsa-miR-211-3p, hsa-miR-216a-3p,
hsa-miR-219a-5p, hsa-miR-28-3p, hsa-miR-299-3p, hsa-miR-301a-3p, hsa-miR-301b-3p, hsa-miR-302a-3p, hsa-miR-302b-3p, hsa-miR-302d-3p, hsa-miR-302e, hsa-miR-3064-3p, hsa-miR-3167, hsa-miR-3184-3p, hsa-miR-329-3p, hsa-miR-330-3p, hsa-miR-362-5p, hsa-miR-365a-3p, hsa-miR-365b-3p, hsa-miR-3666, hsa-miR-369-3p, hsa-miR-372-3p, hsa-miR-373-3p, hsa-miR-374c-5p, hsa-miR-378a-5p, hsa-miR-378b, hsa-miR-378c,
hsa-miR-378d, hsa-miR-378e, hsa-miR-378f, hsa-miR-378h, hsa-miR-378i, hsa-miR-409-5p, hsa-miR-422a, hsa-miR-423-5p, hsa-miR-424-5p, hsa-miR-425-5p, hsa-miR-4262, hsa-miR-429, hsa-miR-4295, hsa-miR-433-3p, hsa-miR-452-3p, hsa-miR-454-3p, hsa-miR-4676-3p, hsa-miR-4735-5p, hsa-miR-4782-5p, hsa-miR-489-3p, hsa-miR-495-3p, hsa-miR-497-3p, hsa-miR-500b-5p, hsa-miR-519d-3p, hsa-miR-520a-5p,
hsa-miR-520b-3p, hsa-miR-520c-3p, hsa-miR-520d-5p, hsa-miR-520e-3p, hsa-miR-526b-3p, hsa-miR-532-3p, hsa-miR-539-3p, hsa-miR-5590-3p, hsa-miR-5688, hsa-miR-6088, hsa-miR-613, hsa-miR-6504-3p, hsa-miR-655-3p, hsa-miR-6866-3p, hsa-miR-7-2-3p, hsa-miR-760, hsa-miR-876-5p, hsa-miR-892c-3p, hsa-miR-93-3p, hsa-miR-96-5p

microRNA set: NONHSAG041005
